Organism: Mus musculus
Source: Mouse Genome Informatics, Mammalian Phenotype annotations of single-gene genotypes

Genes whose perturbation gives this phenotype (34):
- Ak4 (adenylate kinase 4): Ak4<em1(IMPC)Kmpc>/Ak4<em1(IMPC)Kmpc>
- Ca2 (carbonic anhydrase 2): Car2<n>/Car2<n> PMID:16217040
- Cadps2 (Ca2+-dependent activator protein for secretion 2): Cadps2<em1(IMPC)Rbrc>/Cadps2<em1(IMPC)Rbrc>
- Cdkn1c (cyclin dependent kinase inhibitor 1C): Cdkn1c<tm1Bbd>/Cdkn1c<tm1Bbd> PMID:9136926
- Dennd5b (DENN domain containing 5B): Dennd5b<em1Smgo>/Dennd5b<em1Smgo> PMID:30837651
- Epcam (epithelial cell adhesion molecule): Epcam<tm1.2Msiv>/Epcam<tm1.2Msiv> PMID:24337010
- Fads6 (fatty acid desaturase domain family, member 6): Fads6<tm1b(EUCOMM)Wtsi>/Fads6<tm1b(EUCOMM)Wtsi>
- Fam227b (family with sequence similarity 227, member B): Fam227b<em1(IMPC)Ccpcz>/Fam227b<em1(IMPC)Ccpcz>
- Fbxl3 (F-box and leucine-rich repeat protein 3): Fbxl3<em1(IMPC)Ccpcz>/Fbxl3<em1(IMPC)Ccpcz>
- Fdx2 (ferredoxin 2): Fdx2<em1(IMPC)Rbrc>/Fdx2<em1(IMPC)Rbrc>
- Ihh (Indian hedgehog): Ihh<tm1Amc>/Ihh<tm1Amc> PMID:10821773
- Il2ra (interleukin 2 receptor, alpha chain): Il2ra<tm1b(EUCOMM)Wtsi>/Il2ra<tm1b(EUCOMM)Wtsi>
- Ireb2 (iron responsive element binding protein 2): Ireb2<tm1.2Mwh>/Ireb2<tm1.2Mwh> PMID:16283625
- Kif16b (kinesin family member 16B): Kif16b<em1(IMPC)Ccpcz>/Kif16b<em1(IMPC)Ccpcz>
- Kl (klotho): Kl<m1Anu>/Kl<m1Anu>
- Ldaf1 (lipid droplet assembly factor 1): Ldaf1<em1(IMPC)Kmpc>/Ldaf1<em1(IMPC)Kmpc>
- Lipa (lipase A, lysosomal acid type): Lipa<tm1Hodu>/Lipa<tm1Hodu> PMID:11290820
- Man2c1 (mannosidase, alpha, class 2C, member 1): Man2c1<tm1.1Tbec>/Man2c1<tm1.1Tbec> PMID:24550399
- Manba (mannosidase, beta A, lysosomal): Manba<tm1Khf>/Manba<tm1Khf> PMID:16377659
- Mnx1 (motor neuron and pancreas homeobox 1): Mnx1<tm1Tmj>/Mnx1<tm1Tmj> PMID:10471501
- Nkx2-3 (NK2 homeobox 3): Nkx2-3<tm1Rph>/Nkx2-3<tm1Rph> PMID:10926756
- Pdx1 (pancreatic and duodenal homeobox 1): Pdx1<tm1Cvw>/Pdx1<tm1Cvw> PMID:8631275; Pdx1<tm2Cvw>/Pdx1<tm2Cvw> PMID:8631275
- Pitx2 (paired-like homeodomain transcription factor 2): Pitx2<tm1Hmd>/Pitx2<tm1Hmd> PMID:16835440
- Pramel12 (PRAME like 12): Pramel12<em1(IMPC)Mbp>/Pramel12<em1(IMPC)Mbp>
- Prkg1 (protein kinase, cGMP-dependent, type I): Prkg1<tm1b(KOMP)Wtsi>/Prkg1<tm1b(KOMP)Wtsi>
- Rbm22 (RNA binding motif protein 22): Rbm22<em1(IMPC)Mbp>/Rbm22<+>
- Runx1t1 (RUNX1 translocation partner 1): Runx1t1<tm1Fc>/Runx1t1<tm1Fc> PMID:11463846
- Shh (sonic hedgehog signaling molecule): Shh<tm1Amc>/Shh<tm1Amc> PMID:10821773
- Slc12a5 (solute carrier family 12, member 5): Slc12a5<em1(IMPC)Mbp>/Slc12a5<+>
- Smad4 (SMAD family member 4): Smad4<m4Mag>/Smad4<+> PMID:16518688
- Spink1 (serine peptidase inhibitor, Kazal type 1): Spink1<tm1Kymm>/Spink1<tm1Kymm> PMID:16083722
- Stpg4 (sperm tail PG rich repeat containing 4): Stpg4<em1(IMPC)Rbrc>/Stpg4<em1(IMPC)Rbrc>
- Tmem248 (transmembrane protein 248): Tmem248<tm1.1(KOMP)Vlcg>/Tmem248<tm1.1(KOMP)Vlcg>
- Vamp4 (vesicle-associated membrane protein 4): Vamp4<em1(IMPC)Ccpcz>/Vamp4<em1(IMPC)Ccpcz>

Further genes annotated to more specific terms (13):
Ap1m2, Ca9, Celsr3, Cldn15, Clmp, Gatm, Gdnf, Nos1, Plg, Psph, Slc29a3, Smtn, Stk11

Phenotype: abnormal duodenum morphology
any structural anomaly of the first division of the small intestine that extends from the pyloris to the junction with the jejunum
Identifier: MP:0003271
Parent terms: is a abnormal small intestine morphology
Child terms with annotated genes: duodenal lesions (1); duodenal ulcer (1); duodenum polyps (3); distended duodenum (4); enlarged duodenum (5); abnormal duodenum crypts of Lieberkuhn morphology (2); abnormal duodenal goblet cell morphology (1); abnormal duodenum topology (2)
